# u0126

Organism: Homo sapiens
Source: Harmonizome dataset GeneRIF Biological Term Annotations
Set type: biological term
Association: gene-biological term associations from literature-supported statements describing functions of genes
Measurement: association by literature curation

Genes (10):
- MAPK1 (mitogen-activated protein kinase 1)
- BCL2 (BCL2 apoptosis regulator)
- VEGFA (vascular endothelial growth factor A)
- SNCA (synuclein alpha)
- MAPK3 (mitogen-activated protein kinase 3)
- CCND1 (cyclin D1)
- MTOR (mechanistic target of rapamycin kinase)
- CREB1 (cAMP responsive element binding protein 1)
- PTGS2 (prostaglandin-endoperoxide synthase 2)
- LRRK2 (leucine rich repeat kinase 2)
